Organism: Mus musculus
Source: Mouse Genome Informatics, Mammalian Phenotype annotations of single-gene genotypes

Genes whose perturbation gives this phenotype (6):
- Ggt1 (gamma-glutamyltransferase 1): Ggt1<tm1Zuk>/Ggt1<tm1Zuk> PMID:11089562
- Nr5a1 (nuclear receptor subfamily 5, group A, member 1): Nr5a1<tm1Klp>/Nr5a1<tm2Klp> PMID:18703422
- Cbfa2t2 (CBFA2/RUNX1 translocation partner 2): Cbfa2t2<em1Dare>/Cbfa2t2<em1Dare> PMID:27281218
- Fancc (Fanconi anemia, complementation group C): Fancc<tm1Mgo>/Fancc<tm1Mgo> PMID:8704201
- Sh2b1 (SH2B adaptor protein 1): Sh2b1<tm1Ayos>/Sh2b1<tm1Ayos> PMID:11940664
- Fanca (Fanconi anemia, complementation group A): Fanca<tm1Wong>/Fanca<tm1Wong> PMID:12913077

Phenotype: ovary hypoplasia
decrease in the number of normal cells in normal arrangement in the ovary, typically resulting in decreased size
Identifier: MP:0005158
Synonyms: hypoplastic ovaries; hypoplastic ovary; ovarian hypoplasia; rudimentary ovary
Parent terms: is a small ovary
